GO term: positive regulation of mitochondrial membrane permeability involved in apoptotic process
Species: Mus musculus
Database: Gene Ontology annotations
Description: Any positive regulation of mitochondrial membrane permeability that is involved in apoptotic process.
Identifier: GO:1902110
Synonyms: positive regulation of mitochondrial membrane permeability involved in apoptotic cell death; positive regulation of mitochondrial membrane permeability involved in apoptotic programmed cell death; positive regulation of mitochondrial membrane permeability involved in programmed cell death by apoptosis; positive regulation of transport across mitochondrial membrane involved in apoptotic cell death; positive regulation of transport across mitochondrial membrane involved in apoptotic process; positive regulation of transport across mitochondrial membrane involved in apoptotic programmed cell death
Parent terms: is a regulation of mitochondrial membrane permeability involved in apoptotic process; is a mitochondrial outer membrane permeabilization involved in programmed cell death
Child terms with annotated genes: mitochondrial outer membrane permeabilization (7)
Aspect: biological process
Evidence codes: IBA biological aspect of ancestor; IEA electronic annotation; IGI genetic interaction; ISO sequence orthology; ISS sequence or structural similarity

Genes annotated directly (5):
- Atf2 (activating transcription factor 2): involved in, ISS; IEA; ISO
- Bax (BCL2-associated X protein): acts upstream of or within, IGI with Bcl2l11 PMID:15967824
- Bcl2l11 (BCL2 like 11): acts upstream of or within, IGI with Bax PMID:15967824
- Bid (BH3 interacting domain death agonist): involved in, ISO; IEA
- Stpg1 (sperm tail PG rich repeat containing 1): involved in, IBA; IEA; ISO

Further genes annotated to more specific terms (6):
Bloc1s2, Bnip3, Eya2, Rhot1, Rhot2, Vdac2
